GO term: palmitoyl hydrolase activity
Species: Arabidopsis thaliana
Database: Gene Ontology annotations
Description: Catalysis of a hydrolase reaction that removes a palmitoyl moiety from some substrate.
Identifier: GO:0098599
Parent terms: is a hydrolase activity
Child terms with annotated genes: palmitoyl-(protein) hydrolase activity (5)
Aspect: molecular function
Evidence codes: IEA electronic annotation

Genes annotated directly: enables, IEA (4):
- AT4G17470 (alpha/beta-Hydrolases superfamily protein)
- AT3G60340 (alpha/beta-Hydrolases superfamily protein)
- AT4G17480 (alpha/beta-Hydrolases superfamily protein)
- AT5G47350 (alpha/beta-Hydrolases superfamily protein)

Further genes annotated to more specific terms (4):
- AT1G32190 (alpha/beta-Hydrolases superfamily protein)
- AT1G66900 (alpha/beta-Hydrolases superfamily protein)
- AT4G31020 (alpha/beta-Hydrolases superfamily protein)
- WAV2 (alpha/beta-Hydrolases superfamily protein)
